Organism: Homo sapiens
Source: Harmonizome dataset GO Molecular Function Annotations 2023
Set type: molecular function
Association: gene-molecular function associations from curated gene annotations
Measurement: association by literature curation

Genes (9):
BAZ2A, RRN3, SMARCA4, SMARCB1, TAF1B, TAF1C, UBTF, UBTFL1, UBTFL6

Gene set: RNA polymerase I core promoter sequence-specific DNA binding
Interacting selectively and non-covalently with the regulatory region composed of the transcription start site and binding sites for transcription factors of the RNA polymerase I transcription machinery. This site is often referred to as the CORE element. In mammalian cells, the CORE element functions in conjunction with the Upstream Control Element (UCE), while in fungi, protozoa, and plants, the CORE element functions without a UCE. (Gene Ontology, GO_0001164)
Link: http://amigo.geneontology.org/amigo/term/GO:0001164
